Organism: Homo sapiens
Source: miEAA, miRWalk GO mature

microRNAs (45):
hsa-let-7b-5p hsa-miR-1-3p hsa-miR-106b-5p hsa-miR-10a-5p hsa-miR-1180-3p hsa-miR-122-5p hsa-miR-1229-3p hsa-miR-124-3p hsa-miR-125a-3p hsa-miR-1301-3p hsa-miR-132-3p hsa-miR-148a-3p hsa-miR-148b-3p hsa-miR-149-5p hsa-miR-17-5p hsa-miR-182-5p hsa-miR-183-5p hsa-miR-186-5p hsa-miR-18a-5p hsa-miR-192-5p hsa-miR-197-3p hsa-miR-204-5p hsa-miR-20a-5p hsa-miR-21-5p hsa-miR-218-5p
hsa-miR-22-3p hsa-miR-222-3p hsa-miR-25-3p hsa-miR-26b-5p hsa-miR-30c-5p hsa-miR-32-5p hsa-miR-324-3p hsa-miR-328-3p hsa-miR-335-5p hsa-miR-339-5p hsa-miR-373-3p hsa-miR-375-3p hsa-miR-455-3p hsa-miR-484 hsa-miR-615-3p hsa-miR-877-3p hsa-miR-92a-3p hsa-miR-93-5p hsa-miR-98-5p hsa-miR-99b-3p

microRNA set: GO0005932 microtubule basal body
